Principle Pathways of Carbon Metabolism WP112
Saccharomyces cerevisiae, YeastEnrichr library WikiPathways 2018

Set type: genes taking part in a curated pathway

Genes (79):
ACO1, ACO2, ACS1, ACS2, ADH1, ADH2, ADH3, ADH4, ADH5, ALD4, ALD6, CDC19, CIT1, CIT2, CIT3, DAL7, ENO1, ENO2, FBA1, FBP1, FUM1, GLK1, GND1, GND2, GPD1,
GPD2, GPM1, GPP1, GPP2, GUT1, GUT2, HXK1, HXK2, ICL1, IDH1, IDH2, IDP1, IDP2, KGD1, KGD2, LAT1, LPD1, LSC1, LSC2, MAE1, MDH1, MDH2, MDH3, MLS1, PCK1,
PDA1, PDB1, PDC1, PDC5, PDC6, PDX1, PFK1, PFK2, PGI1, PGK1, PYC1, PYC2, PYK2, RKI1, RPE1, SDH1, SDH2, SDH3, SDH4, SOL3, SOL4, TAL1, TDH1, TDH2, TDH3,
TKL1, TKL2, TPI1, ZWF1
